# HP_HYPERURICEMIA

Organism: Homo sapiens
Source: MSigDB 2026.2.Hs, Human Phenotype Ontology

Hyperuricemia. The concentration of uric acid in the blood circulation is above the upper limit of normal. []

Members (33):
ABCG2, ACAT1, ADRA2A, ALDOB, ALMS1, CLDN16, FBP1, G6PC1, HMGCL, HNF1B, HPRT1, HSPB8, LMAN1, LMNA, MCFD2, MOCS3, MUC1, MYC, PFKM, PHKA2, PHKB, PPARG, PRPS1, PYGM, REN,
SARS2, SEC61A1, SH2B1, SLC17A3, SLC37A4, TNFRSF11A, TNFRSF11B, UMOD

Exact source: HP:0002149
